Organism: Schizosaccharomyces pombe
Source: PomBase single-locus phenotype annotations

Genes whose perturbation gives this phenotype (2):
- cdc27 (DNA polymerase delta subunit Cdc27): cdc27-242-372 (partial_amino_acid_deletion, Not assayed or wild type, gel electrophoresis) PMID:12124382; cdc27-282-372 (partial_amino_acid_deletion, Not assayed or wild type, gel electrophoresis) PMID:12124382; cdc27-161-372 (partial_amino_acid_deletion, Not assayed or wild type, gel electrophoresis) PMID:12124382; 1 more
- cdc6: cdc6-ts3 (amino_acid_mutation, Not assayed or wild type, Enzyme assay data) PMID:9794798; cdc6-ts1 (amino_acid_mutation, Not assayed or wild type, Enzyme assay data) PMID:9794798

Phenotype: decreased DNA-directed DNA polymerase processivity
A molecular function phenotype in which the observed processivity of a DNA-directed DNA polymerase activity is lower than normal. Processivity refers to the number of nucleotides incorporated into a nascent DNA strand per polymerase-DNA binding event.
Identifier: FYPO:0004520
Synonyms: reduced DNA-directed DNA polymerase processivity
Parent terms: is a abnormal DNA-directed DNA polymerase activity
